Transcription factor: Hlf (HLF transcription factor, PAR bZIP family)
Species: Mus musculus
Database: TFLink, small- and large-scale evidence

Targets (279):
Slc27a2 Unc13a Ptcd1 Or10aa1 Slc6a6 Card9 Safb Fstl5 Fbll1 Serpine2 Ralgds Ube2m Dusp14 Gm14548 Qtrt2 Birc2 Tmt1a Rmp64 Celf6 Htr1a Chd4 Blnk Clec4a2 Dclre1c Timm21
Rab27a Dennd2d Abcb1a Pi16 Tspoap1 Mfsd11 Kcnq5 Sec62 Usf1 Slc45a4 Tmem131l Rnf149 Sumo2 Epb41l4b Chpf Zdhhc18 Vgf Tmem198 Zfp386 Marchf7 Pck2 Mideas Tbc1d23 Rpe Arid4a
Trib1 AI987944 Smad3 Aip Gna14 Hcar2 Il17d Man1b1 Lrrc73 Spi1 Etfbkmt Slamf9 Tbc1d4 Zbtb7a Rap2a Mlkl Tnrc18 Mbnl1 Nadk Uqcrc1 Hmgn2 Dhx33 Tpk1 Rab43 Dusp16
Tbc1d10b Ctsl Lilrb4a Psme1 Polr2b Lztfl1 Med1 Cox7a2 Aftph Cytip Brap Havcr2 Hdgf Slc33a1 Lman2 Clp1 Itgb5 Stxbp3 Sp3 Cpsf4 Lonp2 Dnajb11 Fam78a Rbpms Hrh3
Cox5a Gmfb Coasy Ppil3 Trpm8 Ptprs Tarm1 Dnai7 Cenpl Ccl3 Ccdc191 Fktn Ormdl3 Gmfg Etfrf1 E2f8 Best1 Sephs2 Psmd4 Slx4 Cdc123 Gm42791 Lilrb4b Gbp5 Nsun4
C130050O18Rik Entpd7 Pold1 Ifi47 Aldh3b1 Per1 Lhfpl5 Rhbdd3 Cd27 Lrrc40 Pbld2 Bace1 Mphosph10 Cacnb2 Tnfrsf23 Syt14 Cd47 Cldn12 Myef2 Apbb1ip Aldh8a1 Per2 Hsd11b1 Nrxn1 Spns3
Ip6k1 Got1 Sez6 Atp7b Sf3b2 Pml Retreg1 Srrm3 Dennd1b Epo Sirpa Ifngr1 Scrt1 Pabpn1 Mrpl11 Zfp513 Top1 Dgat1 Gsr Dynlt2b Sec24a Gpsm2 Atp1b1 Kcnb1 Macir
Bmf Slc35e3 Hnrnph3 Nlrc4 Scrib Plppr2 Vgll4 Tmem222 Fgd3 Misfa Itgb3bp Actr3 Dqx1 Gdap1 Bdnf Ikbkg Rab40c Wasf1 Ccl9 Dars2 Srsf2 Rnf24 Rdh11 Mtfp1 Fam120b
Foxj3 Rcc2 Rundc3a Mapk11 Cwf19l2 Nt5c3 Alg11 Meis1 Ifrd1 Pax5 Tmbim6 Gcnt1 Kctd11 Pank1 Ccp110 Tef Irs2 Rin3 Trav16 Esrra Evi5 Bod1l Cep295 Foxp1 Eif5a
Scn2a Rnf13 Pbld1 Bltp3a Bcl2l15 Cd84 C5ar2 Grin1 Ubp1 Baz1b Btf3l4 Dbi Irf2bp1 Aacs Hjurp Ccni Nptxr Lrrc61 Nlrp3 Alox5ap Wdr70 Sergef Clec12a Pdss1 Noa1
Ppt1 Osbp2 Inpp5a Kcnq3 Dnaaf10 Gstt1 Itgal Psmb3 Galnt9 Wdr90 Marveld1 Slc23a2 Usp48 Kctd20 Paqr7 Zfand4 Slc11a1 Samsn1 Cenpu Acss2 Ccdc97 Mcee Id1 Txndc12 Vwc2l
Tmem62 Adcy7 Fnbp1 Map2k7
